Organism: Homo sapiens
Source: Harmonizome dataset COMPARTMENTS Text-mining Protein Localization Evidence Scores
Set type: cellular component
Association: protein-cellular component associations from automated text-mining of biomedical literature
Measurement: association by text-mining

Genes (10):
- MAST4 (microtubule associated serine/threonine kinase family member 4)
- DYRK1A (dual specificity tyrosine phosphorylation regulated kinase 1A)
- CAMKK2 (calcium/calmodulin dependent protein kinase kinase 2)
- FMN1 (formin 1)
- KLHL2 (kelch like family member 2)
- ANLN (anillin, actin binding protein)
- CLIP1 (CAP-Gly domain containing linker protein 1)
- MAP4 (microtubule associated protein 4)
- MAP2 (microtubule associated protein 2)
- MAPT (microtubule associated protein tau)

Set: non-growing cell tip
A cell tip at which no growth takes place. For example, in fission yeast the cell end newly formed by cell division does not grow immediately upon its formation, and lacks actin cytoskeletal structures. (Gene Ontology, GO_0035839)
